Gene set: KEGG_MEDICUS_PATHOGEN_SHIGELLA_IPAH7_8_TO_NLRP3_INFLAMMASOME_SIGNALING_PATHWAY
Species: Homo sapiens
Database: MSigDB 2026.2.Hs, KEGG MEDICUS pathways
Description: Pathway Definition from KEGG: IpaH7.8 -| GLMN -| (NLRP3+PYCARD) -> CASP1 -> IL1B. Shigella IpaH7.8 to NLRP3 Inflammasome signaling pathway. Pathway ID: N00948. Pathway type: Pathogen. Pathway class: nt06521 NLR signaling.
Exact source: N00948

Members (5):
CASP1, GLMN, IL1B, NLRP3, PYCARD
